Organism: Homo sapiens
Source: miEAA, TAM Function precursor

microRNAs (4):
- hsa-mir-26b
- hsa-mir-26a-2
- hsa-mir-320a
- hsa-mir-26a-1

microRNA set: Ovarian Follicle Development
